fibroblast growth factor receptor signaling pathway
Danio rerio, ZFIN single-gene phenotypes, by affected structure or process

The series of molecular signals generated as a consequence of a fibroblast growth factor receptor binding to one of its physiological ligands.

Identifier: GO:0008543
Synonyms: FGF receptor signaling pathway; FGF receptor signalling pathway; FGFR signaling pathway; fibroblast growth factor receptor signalling pathway
Parent terms: is a cell surface receptor protein tyrosine kinase signaling pathway; part of cellular response to fibroblast growth factor stimulus
Aspect: biological process

Genes whose perturbation gives this phenotype (5):
- cnpy1 (canopy FGF signaling regulator 1): (decreased process quality) ha01Tg + MO1-cnpy1 ZDB-PUB-110609-42
- fgf8a (fibroblast growth factor 8a): (process quality) fgf8a<ti282a/ti282a> ZDB-PUB-110803-16
- tbx16 (T-box transcription factor 16): (process quality) tbx16<b104/b104> ZDB-PUB-130927-31
- ugdh (UDP-glucose 6-dehydrogenase): (decreased process quality) ugdh<m310/m310> ZDB-PUB-140321-42
- zdhhc16a (zDHHC palmitoyltransferase 16a): (decreased process quality) AB + MO1-zdhhc16a ZDB-PUB-151216-3
